3-Methylglutaconic aciduria type 2
Homo sapiens, Enrichr library DisGeNET

Set type: genes associated with a disease
Resource: https://www.disgenet.org

Genes (17):
- PGC (progastricsin)
- CLDN1 (claudin 1)
- FXN (frataxin)
- CASP3 (caspase 3)
- OPA3 (outer mitochondrial membrane lipid metabolism regulator OPA3)
- CASP8 (caspase 8)
- FKBP1A (FKBP prolyl isomerase 1A)
- ATRN (attractin)
- ZBTB18 (zinc finger and BTB domain containing 18)
- PLA2G6 (phospholipase A2 group VI)
- PNPLA2 (patatin like domain 2, triacylglycerol lipase)
- DMD (dystrophin)
- APP (amyloid beta precursor protein)
- AAAS (aladin WD repeat nucleoporin)
- MEST (mesoderm specific transcript)
- TAFAZZIN (tafazzin, phospholipid-lysophospholipid transacylase)
- CSF3 (colony stimulating factor 3)
